# β-alanine biosynthesis I

Organism: Mus musculus
Source: MouseCyc, ConsensusPathDB

Genes (8):
- Aldh1a7 (aldehyde dehydrogenase family 1, subfamily A7)
- Aldh2 (aldehyde dehydrogenase 2, mitochondrial)
- Aldh3a2 (aldehyde dehydrogenase family 3, subfamily A2)
- Aldh7a1 (aldehyde dehydrogenase family 7, member A1)
- Aldh9a1 (aldehyde dehydrogenase 9, subfamily A1)
- Aoc1 (amine oxidase, copper-containing 1)
- Aoc2 (amine oxidase copper containing 2)
- Aoc3 (amine oxidase, copper containing 3)
